Organism: Homo sapiens
Source: miEAA, miRWalk GO mature

microRNAs (12):
hsa-let-7e-5p, hsa-miR-20a-5p, hsa-miR-93-5p, hsa-miR-155-5p, hsa-miR-98-5p, hsa-miR-21-5p, hsa-miR-125a-5p, hsa-miR-195-5p, hsa-miR-125b-5p, hsa-miR-337-3p, hsa-miR-20b-5p, hsa-miR-92a-3p

microRNA set: GO0031730 ccr5 chemokine receptor binding
